# forelimb digit 1 epidermis

Organism: Mus musculus
Source: Alliance of Genome Resources curated wild-type expression
Aspect: anatomical structure

Genes expressed here (1):
- Daam2 (dishevelled associated activator of morphogenesis 2): (TS22, RNA in situ) PMID:15533824

Identifier: EMAPA:18069
Parent terms: part of forelimb digit 1 skin; part of forelimb digit epidermis
